Organism: Homo sapiens
Source: Enrichr library Achilles fitness
Set type: genes whose shRNA knockdown changes the fitness of a cancer cell line more than in other lines
Resource: http://www.broadinstitute.org/achilles

Fitness increased (179):
RAB31, TMX3, NUDT11, CD151, NAA15, GTF2H2C_2, CACNB4, TYROBP, RNF168, ORAI2, AGAP6, TFRC, TWF2, PPP2R2A, RBM17, TULP3, PIK3R1, TRIM60, FBN2, ANAPC2, CSE1L, MGAT3, CLDN8, AHCYL1, EIF4A1,
TXNDC8, TRMT9B, SRSF1, TNK2, GPS1, GK2, CDC40, FER, RUVBL1, GTF2H2, ELP3, ABAT, IFIT3, CCT5, CXCR1, LIMK2, RPS11, ENPP5, UBE2D3, PAN3, BLOC1S5-TXNDC5, QARS, IL26, DSG1, PPP1CA,
NCBP1, FKBP9P1, CPPED1, FKBP9, KHSRP, TSLP, COX11, NUP98, PTGR2, CCT6A, GTF2H2B, PRPF18, ZNF702P, GEMIN2, INA, IL16, PXMP4, SCN5A, NIFK, SRRM1, MAP4K2, PQBP1, LPAR1, SYT10, TAF8,
SLC36A1, BCKDHA, SF3B4, PPP1R12B, EIF2S2, SRSF2, SKA2, PSMC4, ERCC2, TRUB2, EGFL6, EDN1, PLPP1, ITPK1, ETV7, PCBP1, COPA, EIF4E, AP1S3, GAK, EIF2B1, ZNF420, PKD2, ERI1, CHAF1A,
HNRNPA1P10, STX17, NAT8, CDC37, PPARGC1B, NUDT10, MYO1A, ATP1A1, UHMK1, NELL2, CEACAM22P, TAOK1, CLXN, AZIN1, SMAD2, RAC3, TRPV3, PARP10, GTF2H2C, TOMM40, PLXNA3, ZNF417, POP5, GPN3, CPN1,
EPCAM, ABCB7, TPO, XIAP, AP3S2, PPIE, CASP8, RBM8A, FRAT1, CDH7, DCTN1, SMARCE1, HNRNPA1, TXNDC5, GPR143, MNX1, U2AF2, PRCP, HEXD-IT1, OR2G3, WDR83, RAB17, CYP2R1, STK17A, ZBTB24,
IL1RAP, LSM3, EGFR, WBP11, PEX11B, HNRNPA1L2, NPTXR, COPB2, COPS5, PAK1IP1, MTREX, TRIM17, SUB1, ATP6V1B2, NFKBIB, KCMF1, ARPIN-AP3S2, NXF1, COPZ1, TRAF3, WDR18, ACTRT3, PAFAH1B1, MDM2, ZNF449,
PFN4, GTF3A, RHOA, RPA2

Fitness decreased (65):
- ABCC8 (ATP binding cassette subfamily C member 8)
- ABLIM3 (actin binding LIM protein family member 3)
- ACO2 (aconitase 2)
- BTAF1 (B-TFIID TATA-box binding protein associated factor 1)
- CACNA2D2 (calcium voltage-gated channel auxiliary subunit alpha2delta 2)
- CCR7 (C-C motif chemokine receptor 7)
- CD1C (CD1c molecule)
- CD248 (CD248 molecule)
- CDK2 (cyclin dependent kinase 2)
- CFLAR (CASP8 and FADD like apoptosis regulator)
- CLSTN2 (calsyntenin 2)
- CPA4 (carboxypeptidase A4)
- DHTKD1 (dehydrogenase E1 and transketolase domain containing 1)
- ECH1 (enoyl-CoA hydratase 1)
- ELAC2 (elaC ribonuclease Z 2)
- FAM120A (family with sequence similarity 120 member A)
- FGF13 (fibroblast growth factor 13)
- GABRA3 (gamma-aminobutyric acid type A receptor subunit alpha3)
- GREB1 (growth regulating estrogen receptor binding 1)
- GTF3C1 (general transcription factor IIIC subunit 1)
- HMMR (hyaluronan mediated motility receptor)
- IFT54 (intraflagellar transport 54)
- IGF2R (insulin like growth factor 2 receptor)
- IGFBP5 (insulin like growth factor binding protein 5)
- IL1R1 (interleukin 1 receptor type 1)
- ITGA4 (integrin subunit alpha 4)
- KLF5 (KLF transcription factor 5)
- KRT6A (keratin 6A)
- LOC390705 (protein phosphatase 2 regulatory subunit B''beta pseudogene)
- LOC647208 (protein phosphatase 2 regulatory subunit B''beta pseudogene)
- LPAR4 (lysophosphatidic acid receptor 4)
- LRP3 (LDL receptor related protein 3)
- MC4R (melanocortin 4 receptor)
- MIF (macrophage migration inhibitory factor)
- MLC1 (modulator of VRAC current 1)
- MUC7 (mucin 7, secreted)
- MVD (mevalonate diphosphate decarboxylase)
- NFIB (nuclear factor I B)
- NLGN1 (neuroligin 1)
- NUP153 (nucleoporin 153)
- PAX8 (paired box 8)
- PLAGL2 (PLAG1 like zinc finger 2)
- PMM1 (phosphomannomutase 1)
- PSKH1 (protein serine kinase H1)
- RAB33A (RAB33A, member RAS oncogene family)
- RABIF (RAB interacting factor)
- RBM10 (RNA binding motif protein 10)
- RBM5 (RNA binding motif protein 5)
- RGL4 (ral guanine nucleotide dissociation stimulator like 4)
- RHOT2 (ras homolog family member T2)
- ROCK2 (Rho associated coiled-coil containing protein kinase 2)
- RPH3A (rabphilin 3A)
- SLC37A1 (solute carrier family 37 member 1)
- SLC39A13 (solute carrier family 39 member 13)
- SYT9 (synaptotagmin 9)
- TAS2R45 (taste 2 receptor member 45)
- TCEA3 (transcription elongation factor A3)
- TP73 (tumor protein p73)
- TXN (thioredoxin)
- UBC (ubiquitin C)
- UBE2L3 (ubiquitin conjugating enzyme E2 L3)
- USPL1 (ubiquitin specific peptidase like 1)
- WWOX (WW domain containing oxidoreductase)
- ZMYND11 (zinc finger MYND-type containing 11)
- ZNF79 (zinc finger protein 79)

Gene set: CAOV4-ovary
